pp6
Homo sapiens, Harmonizome dataset GeneRIF Biological Term Annotations

Set type: biological term
Association: gene-biological term associations from literature-supported statements describing functions of genes
Measurement: association by literature curation

Genes (9):
- PPP6R1 (protein phosphatase 6 regulatory subunit 1)
- CDKN1B (cyclin dependent kinase inhibitor 1B)
- CAMK2G (calcium/calmodulin dependent protein kinase II gamma)
- PPP2CA (protein phosphatase 2 catalytic subunit alpha)
- BCL2L1 (BCL2 like 1)
- PPP6C (protein phosphatase 6 catalytic subunit)
- PRKDC (protein kinase, DNA-activated, catalytic subunit)
- TPX2 (TPX2 microtubule nucleation factor)
- AURKA (aurora kinase A)
